Organism: Homo sapiens
Source: Orphanet rare diseases and associated genes

Associated genes (1):
- COQ6 (coenzyme Q6, monooxygenase): disease-causing germline mutation(s), PMID:21540551

Disease: Familial steroid-resistant nephrotic syndrome with sensorineural deafness
A rare, genetic coenzyme Q10 deficiency characterized by sensorineural deafness and severe, progressive nephrotic syndrome not responding to steroid treatment. Clinical manifestations include early onset proteinuria, hypoalbuminemia and edema, leading to end-stage renal disease. The renal biopsy reveals focal segmental glomerulosclerosis and diffuse mesangial sclerosis. Rarely, seizures, ataxia and dysmorphic features have been described.
Identifier: ORPHA:280406
Parent terms: is a Rare syndromic genetic deafness; is a Coenzyme Q10 deficiency; is a Disorder with multisystemic involvement and glomerulopathy
